Organism: Rattus norvegicus
Source: Rat Genome Database disease ontology annotations
Evidence codes: ISO sequence orthology

Genes annotated directly (2):
- Tmc1 (transmembrane channel-like 1): ISO from ClinVar PMID:25741868
- Il10rb (interleukin 10 receptor subunit beta): ISO from CTD; ISO from OMIM; ISO from ClinVar PMID:22549091

Disease: inflammatory bowel disease 25
An inflammatory bowel disease characterized by autosomal recessive inheritance that has material basis in homozygous mutation in the IL10RB gene on chromosome 21q22.
Identifier: DOID:0110909
Synonyms: autosomal recessive inflammatory bowel disease 25; early onset autosomal recessive inflammatory bowel disease 25; IBD25
Parent terms: is a inflammatory bowel disease; is a autosomal recessive disease
